microtubule end
Mus musculus, Gene Ontology annotations

Any end of a microtubule. Microtubule ends differ in that the so-called microtubule plus-end is the one that preferentially grows by polymerization, with respect to the minus-end.

Identifier: GO:1990752
Parent terms: is a cellular anatomical structure; part of microtubule
Child terms with annotated genes: microtubule plus-end (27); microtubule minus-end (7); mitotic spindle astral microtubule end (3)
Aspect: cellular component
Evidence codes: IBA biological aspect of ancestor; IEA electronic annotation; ISO sequence orthology

Genes annotated directly (5):
- Spry2 (sprouty RTK signaling antagonist 2): located in, ISO
- Rnf4 (ring finger protein 4): located in, ISO
- Camsap2 (calmodulin regulated spectrin-associated protein family, member 2): located in, IEA; ISO
- Kif18b (kinesin family member 18B): located in, IEA; ISO
- Nav3 (neuron navigator 3): colocalizes with, IBA; ISO

Further genes annotated to more specific terms (32):
Abraxas2, Aspm, Camsap1, Camsap3, Cdk5rap2, Ckap5, Clasp2, Clip1, Clip2, Clip3, Clip4, Dctn1, Dst, Gas2l1, Gas2l2, Kif2c, Kif3c, Knstrn, Mapre1, Mapre2, Mapre3, Misp, Nckap5, Nckap5l, Numa1,
Pde4dip, Slain1, Slain2, Spag5, Svil, Tbcb, Tuba1a
